Organism: Homo sapiens
Source: DisGeNET, curated associations
Class: Neoplastic Process

Associated genes (300):
- CDH1: score 0.80; CGI, CTD, UNIPROT; 6 papers
- APC: score 0.70; CGI, CTD; 0 papers
- ERBB2: score 0.70; CGI, CTD; 3 papers
- FGFR2: score 0.70; CGI, CTD; 2 papers
- MET: score 0.70; CGI, CTD, UNIPROT; 2 papers
- PIK3CA: score 0.70; CGI, CTD; 1 papers
- KLF6: score 0.66; CGI, CTD; 0 papers
- IRF1 (interferon regulatory factor 1): score 0.66; CGI, CTD; 0 papers
- MUTYH: score 0.64; CGI, CTD; 0 papers
- CASP10: score 0.61; CGI, CTD; 0 papers
- ATM: score 0.60; CGI, CTD; 1 papers
- IL1B: score 0.50; CTD; 3 papers
- IL1RN: score 0.50; CTD; 0 papers
- KRAS: score 0.50; CTD; 2 papers
- PRKAA1 (protein kinase AMP-activated catalytic subunit alpha 1): score 0.50; CTD; 1 papers
- CHEK2: score 0.46; CTD; 1 papers
- ZBTB20: score 0.43; CTD; 1 papers
- AFP: score 0.40; CTD; 1 papers
- ALB: score 0.40; CTD; 1 papers
- CCND1: score 0.40; CTD; 1 papers
- CAV1 (caveolin 1): score 0.40; CTD; 1 papers
- RUNX3 (RUNX family transcription factor 3): score 0.40; CTD; 1 papers
- CD44: score 0.40; CTD; 1 papers
- CDKN1A: score 0.40; CTD; 1 papers
- CDKN2A (cyclin dependent kinase inhibitor 2A): score 0.40; CTD; 1 papers
- DNMT1: score 0.40; CTD; 2 papers
- DNMT3B: score 0.40; CTD; 1 papers
- DPYD: score 0.40; CTD; 3 papers
- EGFR: score 0.40; CTD; 3 papers
- ERBB3: score 0.40; CGI; 0 papers
- ERCC1: score 0.40; CTD; 1 papers
- ERCC2: score 0.40; CTD; 1 papers
- FHIT: score 0.40; CTD; 1 papers
- GAST: score 0.40; CTD; 1 papers
- GSTP1: score 0.40; CTD; 2 papers
- IL6 (interleukin 6): score 0.40; CTD; 1 papers
- CXCL8: score 0.40; CTD; 2 papers
- SMAD4: score 0.40; CTD; 1 papers
- MLH1: score 0.40; UNIPROT; 0 papers
- MMP7: score 0.40; CTD; 1 papers
- MSH2: score 0.40; UNIPROT; 0 papers
- MTHFR: score 0.40; CTD; 2 papers
- MUC1: score 0.40; CTD; 1 papers
- MYC: score 0.40; CTD; 2 papers
- SERPINE1: score 0.40; CTD; 1 papers
- PPARG: score 0.40; CTD; 2 papers
- MAPK1: score 0.40; CTD; 1 papers
- MAPK3: score 0.40; CTD; 1 papers
- PTGS2: score 0.40; CTD; 4 papers
- SNAI1: score 0.40; CTD; 1 papers
- STAT3: score 0.40; CTD; 1 papers
- TNF: score 0.40; CTD; 2 papers
- TP53: score 0.40; CTD; 2 papers
- TWIST1: score 0.40; CTD; 1 papers
- TYMS: score 0.40; CTD; 4 papers
- XRCC1 (X-ray repair cross complementing 1): score 0.40; CTD; 1 papers
- XRCC3: score 0.40; CTD; 1 papers
- PSCA: score 0.40; CTD; 2 papers
- ARID1A: score 0.40; CTD; 3 papers
- PLCE1: score 0.40; CTD; 1 papers
- CHFR: score 0.40; CTD; 1 papers
- GKN1: score 0.40; CTD; 1 papers
- HOTAIR: score 0.40; CTD; 1 papers
- RHOA: score 0.39; CTD; 3 papers
- REG4: score 0.39; CTD; 1 papers
- APEX1: score 0.38; CTD; 1 papers
- BRAF: score 0.38; CGI; 0 papers
- PLAU: score 0.38; CTD; 1 papers
- TIMP3: score 0.38; CTD; 1 papers
- KRT20: score 0.38; CTD; 1 papers
- CASP8: score 0.37; CTD; 1 papers
- ACE: score 0.37; CTD; 1 papers
- ENO1: score 0.37; CTD; 1 papers
- IGFBP3: score 0.37; CTD; 1 papers
- LGALS3: score 0.37; CTD; 1 papers
- PRKAB1 (protein kinase AMP-activated non-catalytic subunit beta 1): score 0.37; CTD; 1 papers
- PRNP: score 0.37; CTD; 1 papers
- KLK10: score 0.37; CTD; 1 papers
- FAT4: score 0.37; CTD; 1 papers
- CCAT1: score 0.37; CTD; 1 papers
- AHR: score 0.36; CTD; 1 papers
- AREG: score 0.36; CTD; 3 papers
- CDK4: score 0.36; CTD; 1 papers
- CDKN1B: score 0.36; CTD; 1 papers
- HMOX1: score 0.36; CTD; 2 papers
- NOTCH2: score 0.36; CTD; 1 papers
- SOD2: score 0.36; CTD; 4 papers
- IL32: score 0.36; CTD; 1 papers
- POLR1H: score 0.36; CTD; 1 papers
- KMT2C: score 0.36; CTD; 1 papers
- BMP2: score 0.35; CTD; 1 papers
- JUN: score 0.35; CTD; 1 papers
- MT2A: score 0.35; CTD; 1 papers
- NPM1 (nucleophosmin 1): score 0.35; CTD; 1 papers
- MAPK8: score 0.35; CTD; 1 papers
- TGFA: score 0.35; CTD; 1 papers
- AURKB: score 0.35; CTD; 1 papers
- ARL6IP5: score 0.35; CTD; 1 papers
- XAF1: score 0.35; CTD; 1 papers
- ADRB2: score 0.34; CTD; 1 papers
- TYMP: score 0.34; CTD; 1 papers
- F2R: score 0.34; CTD; 1 papers
- HRAS: score 0.34; CTD; 2 papers
- HSPB1: score 0.34; CTD; 1 papers
- IGFBP7: score 0.34; CTD; 1 papers
- ITGA5: score 0.34; CTD; 1 papers
- MUC6: score 0.34; CTD; 1 papers
- PHB1: score 0.34; CTD; 2 papers
- PTPA: score 0.34; CTD; 1 papers
- MTSS1: score 0.34; CTD; 1 papers
- DLC1: score 0.34; CTD; 1 papers
- FSD1: score 0.34; CTD; 1 papers
- FBP1 (fructose-bisphosphatase 1): score 0.33; CTD; 1 papers
- KISS1: score 0.33; CTD; 1 papers
- KMT2A: score 0.33; CTD; 1 papers
- SERPINB2: score 0.33; CTD; 1 papers
- PAX6: score 0.33; CTD; 1 papers
- PRKCB: score 0.33; CTD; 1 papers
- PYCARD: score 0.33; CTD; 1 papers
- WWOX (WW domain containing oxidoreductase): score 0.33; CTD; 1 papers
- BIRC5: score 0.32; CTD; 1 papers
- ATR: score 0.32; CGI; 0 papers
- BCL2L1 (BCL2 like 1): score 0.32; CTD; 1 papers
- BDNF: score 0.32; CTD; 1 papers
- CLCN3: score 0.32; CTD; 1 papers
- ECM1: score 0.32; CTD; 1 papers
- ING1: score 0.32; CTD; 1 papers
- NOS3: score 0.32; CTD; 1 papers
- PDHA1 (pyruvate dehydrogenase E1 subunit alpha 1): score 0.32; CTD; 1 papers
- RARRES1: score 0.32; CTD; 1 papers
- RORA: score 0.32; CTD; 1 papers
- UMPS: score 0.32; CTD; 3 papers
- MIA: score 0.32; CTD; 1 papers
- SCRN1: score 0.32; CTD; 1 papers
- MSLN (mesothelin): score 0.32; CTD; 1 papers
- WIF1: score 0.32; CTD; 1 papers
- UBR5: score 0.32; CGI; 0 papers
- RNF43 (ring finger protein 43): score 0.32; CTD; 1 papers
- ALOX5: score 0.31; CTD; 1 papers
- ANXA5: score 0.31; CTD; 1 papers
- BID: score 0.31; CTD; 1 papers
- BNIP3: score 0.31; CTD; 1 papers
- CKB: score 0.31; CTD; 1 papers
- CLDN3: score 0.31; CTD; 1 papers
- CST1: score 0.31; CTD; 1 papers
- HBEGF: score 0.31; CTD; 1 papers
- ECHS1: score 0.31; CTD; 1 papers
- EEF1A2: score 0.31; CTD; 1 papers
- FGG: score 0.31; CTD; 1 papers
- GLI3: score 0.31; CTD; 1 papers
- HSPA8: score 0.31; CTD; 1 papers
- HSPD1: score 0.31; CTD; 2 papers
- ICAM2: score 0.31; CTD; 1 papers
- TNFRSF9: score 0.31; CTD; 1 papers
- KRT8: score 0.31; CTD; 1 papers
- FADS1: score 0.31; CTD; 1 papers
- MLF1: score 0.31; CTD; 1 papers
- MMP10: score 0.31; CTD; 1 papers
- MSX1: score 0.31; CTD; 1 papers
- NT5E: score 0.31; CTD; 1 papers
- SERPINA1: score 0.31; CTD; 1 papers
- PLAGL1: score 0.31; CTD; 1 papers
- POLE: score 0.31; CGI; 0 papers
- PPIA (peptidylprolyl isomerase A): score 0.31; CTD; 1 papers
- PTPRG: score 0.31; CTD; 1 papers
- RARB: score 0.31; CTD; 1 papers
- RGS2: score 0.31; CTD; 1 papers
- RPS6: score 0.31; CTD; 1 papers
- SLC1A2: score 0.31; CTD; 1 papers
- TBX3: score 0.31; CTD; 1 papers
- THBD (thrombomodulin): score 0.31; CTD; 1 papers
- AXIN2: score 0.31; CGI; 0 papers
- BAP1: score 0.31; CTD; 2 papers
- AKR1C3: score 0.31; CTD; 1 papers
- SLC16A3: score 0.31; CTD; 1 papers
- EBI3 (Epstein-Barr virus induced 3): score 0.31; CTD; 1 papers
- PRDX5: score 0.31; CTD; 1 papers
- COPS7A: score 0.31; CTD; 1 papers
- HIKESHI: score 0.31; CTD; 1 papers
- NBAS: score 0.31; CTD; 1 papers
- KISS1R: score 0.31; CTD; 1 papers
- SPZ1 (spermatogenic leucine zipper 1): score 0.31; CTD; 1 papers
- MIR22HG: score 0.31; CTD; 1 papers
- LRRC3B (leucine rich repeat containing 3B): score 0.31; CTD; 1 papers
- DCBLD2: score 0.31; CTD; 1 papers
- ACTC1: score 0.30; CTD; 1 papers
- PLIN2: score 0.30; CTD; 1 papers
- ADRB1: score 0.30; CTD; 1 papers
- AGTR2: score 0.30; CTD; 1 papers
- ALDH1A3: score 0.30; CTD; 1 papers
- ALDOB: score 0.30; CTD; 1 papers
- BIRC2: score 0.30; CTD; 1 papers
- APOA1: score 0.30; CTD; 2 papers
- ALDH7A1: score 0.30; CTD; 1 papers
- BLVRB: score 0.30; CTD; 1 papers
- BMP7: score 0.30; CTD; 1 papers
- CA1: score 0.30; CTD; 2 papers
- CA2: score 0.30; CTD; 1 papers
- CDH2: score 0.30; CTD; 1 papers
- CDKN2D: score 0.30; CTD; 1 papers
- CTSC: score 0.30; CTD; 1 papers
- CLN3: score 0.30; CTD; 1 papers
- CTNNA2: score 0.30; CTD; 1 papers
- CTSL: score 0.30; CTD; 1 papers
- CYP2A6: score 0.30; CTD; 2 papers
- DDB1: score 0.30; CTD; 1 papers
- GADD45A: score 0.30; CTD; 1 papers
- DES: score 0.30; CTD; 1 papers
- DPAGT1: score 0.30; CTD; 1 papers
- EEF1A1: score 0.30; CTD; 1 papers
- FKBP2 (FKBP prolyl isomerase 2): score 0.30; CTD; 1 papers
- FYN: score 0.30; CTD; 1 papers
- HNRNPL: score 0.30; CTD; 1 papers
- HOXA2: score 0.30; CTD; 1 papers
- HTR1A: score 0.30; CTD; 1 papers
- ID4: score 0.30; CTD; 1 papers
- IDH3B: score 0.30; CTD; 1 papers
- IL6R: score 0.30; CTD; 1 papers
- M6PR: score 0.30; CTD; 1 papers
- MARK1: score 0.30; CTD; 1 papers
- MX1: score 0.30; CTD; 1 papers
- NDUFA2: score 0.30; CTD; 1 papers
- NDUFS1 (NADH:ubiquinone oxidoreductase core subunit S1): score 0.30; CTD; 1 papers
- NDUFV1: score 0.30; CTD; 1 papers
- PA2G4: score 0.30; CTD; 1 papers
- PGAM1: score 0.30; CTD; 1 papers
- PPIC: score 0.30; CTD; 1 papers
- PPP2R1A: score 0.30; CTD; 1 papers
- PREP: score 0.30; CTD; 1 papers
- PTPRF: score 0.30; CTD; 1 papers
- RAD23A: score 0.30; CTD; 1 papers
- RBP1: score 0.30; CTD; 2 papers
- RBP4: score 0.30; CTD; 1 papers
- RPL13 (ribosomal protein L13): score 0.30; CTD; 1 papers
- RPL15: score 0.30; CTD; 1 papers
- RPL18: score 0.30; CTD; 1 papers
- RPS15: score 0.30; CTD; 1 papers
- RPS19: score 0.30; CTD; 1 papers
- RPS21: score 0.30; CTD; 1 papers
- RPS26: score 0.30; CTD; 1 papers
- RXRB: score 0.30; CTD; 1 papers
- SNRPB (small nuclear ribonucleoprotein polypeptides B and B1): score 0.30; CTD; 1 papers
- SPRR2A: score 0.30; CTD; 1 papers
- SREBF2: score 0.30; CTD; 1 papers
- TFAP2C: score 0.30; CTD; 1 papers
- TPM3: score 0.30; CTD; 1 papers
- ZNF177: score 0.30; CTD; 1 papers
- TAF15: score 0.30; CTD; 1 papers
- SYMPK: score 0.30; CTD; 1 papers
- ITGA8: score 0.30; CTD; 1 papers
- CST7: score 0.30; CTD; 1 papers
- PLPP1: score 0.30; CTD; 1 papers
- IRS2: score 0.30; CTD; 1 papers
- TNFSF9: score 0.30; CTD; 1 papers
- SUCLG1: score 0.30; CTD; 1 papers
- FCGBP (Fc gamma binding protein): score 0.30; CTD; 1 papers
- SELENBP1: score 0.30; CTD; 2 papers
- RRP9: score 0.30; CTD; 1 papers
- WDR46: score 0.30; CTD; 1 papers
- TMEM63A: score 0.30; CTD; 1 papers
- TRAP1 (TNF receptor associated protein 1): score 0.30; CTD; 1 papers
- CNPY2: score 0.30; CTD; 1 papers
- FST: score 0.30; CTD; 1 papers
- NOP56: score 0.30; CTD; 1 papers
- CCT7: score 0.30; CTD; 1 papers
- PTPRT: score 0.30; UNIPROT; 0 papers
- FAM168A: score 0.30; CTD; 1 papers
- BOP1: score 0.30; CTD; 1 papers
- SERBP1: score 0.30; CTD; 1 papers
- GREM1 (gremlin 1, DAN family BMP antagonist): score 0.30; CTD; 1 papers
- ACAD8: score 0.30; CTD; 1 papers
- SNX5: score 0.30; CTD; 1 papers
- FILIP1: score 0.30; CTD; 1 papers
- PRPF19: score 0.30; CTD; 1 papers
- MRPS18B: score 0.30; CTD; 1 papers
- MRPL13: score 0.30; CTD; 1 papers
- ABT1: score 0.30; CTD; 1 papers
- CPSF1: score 0.30; CTD; 1 papers
- UBXN1: score 0.30; CTD; 1 papers
- ZNF593: score 0.30; CTD; 1 papers
- GMPR2: score 0.30; CTD; 1 papers
- POLR3K: score 0.30; CTD; 1 papers
- PTOV1: score 0.30; CTD; 1 papers
- NAXD: score 0.30; CTD; 1 papers
- EXOSC5 (exosome component 5): score 0.30; CTD; 1 papers
- RANBP10: score 0.30; CTD; 1 papers
- HRH4 (histamine receptor H4): score 0.30; CTD; 1 papers
- MRPS11: score 0.30; CTD; 1 papers
- EPHX3: score 0.30; CTD; 1 papers
- PUS1: score 0.30; CTD; 1 papers
- ULBP2: score 0.30; CTD; 1 papers
- URM1: score 0.30; CTD; 1 papers
- ARFGAP2: score 0.30; CTD; 1 papers
- ZNF559: score 0.30; CTD; 1 papers
- TUBA1C: score 0.30; CTD; 1 papers
- ZNF160: score 0.30; CTD; 1 papers
- MBD3L2: score 0.30; CTD; 1 papers
- ATP6V0D2: score 0.30; CTD; 1 papers
- PRR5-ARHGAP8: score 0.30; CTD; 1 papers
- ZNF667-AS1: score 0.30; CTD; 1 papers

Disease: Malignant neoplasm of stomach
UMLS: C0024623
